# sitosterolemia 1

Organism: Xenopus tropicalis
Source: Alliance of Genome Resources disease annotations
Evidence codes: IEA electronic annotation

A sitosterolemia that has material basis in homozygous or compound heterozygous mutation in the ABCG8 gene on chromosome 2p21.

Associated genes (1):
- abcg8 (ATP binding cassette subfamily G member 8): implicated via orthology, IEA based on ABCG8 (Hsa)

Identifier: DOID:0070634
Synonyms: STSL1
Parent terms: is a sitosterolemia
